Gene list: clubfoot
Species: Homo sapiens
Database: Harmonizome dataset GAD Gene-Disease Associations
Description: OMIM mapping confirmed by DO. [SN]. (Human Disease Ontology, DOID_11836)
Set type: disease
Association: gene-disease associations curated from genetic association studies
Measurement: genetic association by data aggregation from genome-wide association and other genetic association studies

Genes (23):
COL1A1, HOXA10, HOXA11, HOXA2, HOXA5, HOXA9, HOXA@, HOXD1, HOXD11, HOXD12, HOXD3, HOXD4, HOXD8, HOXD9, HOXD@, IGFBP3, MTHFR, MYH1, MYH2, MYH3, MYH8, NAT1, NAT2
